Organism: Canis lupus familiaris
Source: Gene Ontology annotations
Aspect: molecular function
Evidence codes: IBA biological aspect of ancestor; IEA electronic annotation

Genes annotated directly (3):
- CPEB3 (cytoplasmic polyadenylation element binding protein 3): enables, IEA; IBA
- CPEB4 (cytoplasmic polyadenylation element binding protein 4): enables, IEA; IBA
- DAZL (deleted in azoospermia like): enables, IEA; IBA

Genes annotated directly: enables, IEA (37):
- A0A8I3N2X6
- A0A8I3PHV7
- A0A8I3S358
- AUH (AU RNA binding methylglutaconyl-CoA hydratase)
- BTG4 (BTG anti-proliferation factor 4)
- CCT5 (chaperonin containing TCP1 subunit 5)
- CPEB1 (cytoplasmic polyadenylation element binding protein 1)
- CPEB2 (cytoplasmic polyadenylation element binding protein 2)
- CSDC2 (cold shock domain containing C2)
- DDX5 (DEAD-box helicase 5)
- DHX36 (DEAH-box helicase 36)
- DND1 (DND microRNA-mediated repression inhibitor 1)
- ELAVL1 (ELAV like RNA binding protein 1)
- ELAVL4 (ELAV like RNA binding protein 4)
- FMR1 (Fragile X messenger ribonucleoprotein 1)
- FXR1 (FMR1 autosomal homolog 1)
- FXR2 (FMR1 autosomal homolog 2)
- HNRNPA1 (heterogeneous nuclear ribonucleoprotein A1)
- IGF2BP2
- LARP1 (La ribonucleoprotein 1, translational regulator)
- LARP4 (La ribonucleoprotein 4)
- LARP4B (La ribonucleoprotein 4B)
- PCBP4 (poly(rC) binding protein 4)
- PUM1 (pumilio RNA binding family member 1)
- QKI (QKI, KH domain containing RNA binding)
- RBM24 (RNA binding motif protein 24)
- RBM38 (RNA binding motif protein 38)
- RC3H1 (ring finger and CCCH-type domains 1)
- RNF20 (ring finger protein 20)
- RNF40 (ring finger protein 40)
- TAF15 (TATA-box binding protein associated factor 15)
- TIA1 (TIA1 cytotoxic granule associated RNA binding protein)
- TIAL1 (TIA1 cytotoxic granule associated RNA binding protein like 1)
- TUT1 (terminal uridylyl transferase 1, U6 snRNA-specific)
- UTP23 (UTP23 small subunit processome component)
- ZFP36 (ZFP36 ring finger protein)
- ZNF385A (zinc finger protein 385A)

Genes annotated directly: enables, IBA; IEA (28):
- A0A8I3MFT5
- A0A8I3MGC6
- A0A8I3MRI2
- A0A8I3N1C0
- A0A8I3NI14
- A0A8I3PE01
- A0A8I3PN41
- A0A8I3PTV3
- A0A8I3RR07
- A0A8I3RXL1
- ANGEL2 (angel homolog 2)
- BOLL (boule homolog, RNA binding protein)
- CARHSP1 (calcium regulated heat stable protein 1)
- CRYZ (crystallin zeta)
- GEMIN5 (gem nuclear organelle associated protein 5)
- HNRNPA2B1 (heterogeneous nuclear ribonucleoprotein A2/B1)
- IGF2BP1
- IGF2BP3
- LOC119866566 (heterogeneous nuclear ribonucleoprotein A3)
- LOC119874304 (heterogeneous nuclear ribonucleoprotein A1-like)
- LOC119881680 (heterogeneous nuclear ribonucleoprotein A3)
- LRPPRC (leucine rich pentatricopeptide repeat containing)
- PUM2 (pumilio RNA binding family member 2)
- RBM44 (RNA binding motif protein 44)
- SECISBP2 (SECIS binding protein 2)
- SECISBP2L (SECIS binding protein 2 like)
- SERBP1
- ZAR1L (zygote arrest 1 like)

Genes annotated directly: enables, IBA (11):
CELF1 DAZAP1 FUBP3 KHSRP LOC119878910 PABPC1L PABPC4 PABPC4L PABPC5 RBMS2 ZAR1

Further genes annotated to more specific terms (15):
- ILF3 (interleukin enhancer binding factor 3)
- EXOSC9 (exosome component 9)
- MEX3D (mex-3 RNA binding family member D)
- ELAVL2 (ELAV like RNA binding protein 2)
- ELAVL3 (ELAV like RNA binding protein 3)
- ZFP36L2 (ZFP36 ring finger protein like 2)
- CPSF1 (cleavage and polyadenylation specific factor 1)
- A0A8I3PDN4
- NUDT21 (nudix hydrolase 21)
- ZFP36L1 (ZFP36 ring finger protein like 1)
- EXOSC4 (exosome component 4)
- AGO2 (argonaute RISC catalytic component 2)
- EXOSC7 (exosome component 7)
- LOC480466 (ELAV-like protein 1)
- EXOSC8 (exosome component 8)

GO term: mRNA 3'-UTR binding
Binding to a 3' untranslated region of an mRNA molecule.
Identifier: GO:0003730
Synonyms: mRNA 3' UTR binding
Parent terms: is a mRNA binding
Child terms with annotated genes: mRNA 3'-UTR AU-rich region binding (21)
